Cleft Palate, Proliferative Retinopathy, and Developmental Delay
Rattus norvegicus, Rat Genome Database disease ontology annotations

Identifier: DOID:9000539
Synonyms: CPPRDD; LRRC32-RELATED CONDITION
Parent terms: is a proliferative diabetic retinopathy; is a cleft palate; is a Developmental Disabilities
Evidence codes: ISO sequence orthology

Genes annotated directly (1):
- Lrrc32 (leucine rich repeat containing 32): ISO from OMIM; ISO from ClinVar PMID:25741868
